Organism: Homo sapiens
Source: ChEA3 tissue library, lymphatic
Content: genes co-expressed with the factor in samples of this tissue

Co-expressed genes (300):
GBP1P1, SHOX, KLLN, RPS6KA6, SINHCAFP3, RP11-113I24.1, CACNA1A, SLC25A48, ZNF302, SLC60A2P1, AC006509.7, KCNJ3, LCMT2, RP11-154D6.2, LIPH, KCNJ15, MIXL1, GTF2H5, TRIM13, LYPD4, APOBEC3D, FGF23, HMGN1P14, USP8, BTBD7P1,
HS3ST1, NEK8, PLEKHA3, WIPF3, MYADML, RP11-38O23.4, RP11-24B13.2, ZNG1E, NCALD, KCNJ2, UBE2N, LIN52, MARVELD2, TNFSF13B, HIF3A, SENP5, PRRG3, RP11-694O4.1, RHOXF2B, SPATA4, MLLT3, BTBD9, ST8SIA1, RGS16, CCDC170,
MAFF, ZNF688, MYOG, NTNG1, VRK3, NOG, MAST4, VLDLR, GTF2IP13, TTPAL, CFAP251, YIPF4, SENP7, HEPACAM, CD47, FAM107A, MARCHF6, AC000367.1, LRTM1, GREM1, PPM1N, HSPA4, BROX, HNF4A, GMFB,
CRB1, NABP1, CSTF1, BTN3A2, PAN3, HTATSF1P1, RPL7AP60, SLITRK2, RP3-522P13.1, CTD-2290C23.1, LRRC4C, RPL17P49, AMFR, RPL23AP46, SCIN, RPS3AP46, RP3-499B10.3, ZNG1C, UBTFL11, LRRC69, AC104978.1, NR6A1, MTCYBP3, LEKR1, RP11-1109M24.13,
PPIAP7, RP11-209A2.1, CARMIL1, LMOD3, EEF1DP3, RP11-40H20.5, RASGEF1B, RP11-232D9.1, ARIH1, ZBTB8OSP2, L34079.2, RP1-309K20.6, AC107982.4, TTLL10, RPL37AP1, RAB11FIP1, GPM6A, ZNF121, PIGY, BCDIN3D, OR7M1P, GALNTL5, MTMR8, AC005336.5, RPS27P14,
AC010412.1, AC022405.1, B3GNT7, CEP43, RP5-1163L11.2, RP11-333A23.2, RP5-988G15.1, RP11-624D20.1, SNRPGP2, ZNF725P, RP11-640B6.1, CFL1P4, GAPDHP28, SCYL3, RP1-209B5.2, RP11-156F23.2, RP11-538P18.1, RP3-497J21.1, RP11-262M14.2, PLEKHN1, TRBVB, GPR85, AC073055.2, AC021016.7, MTND6P18,
AL513412.1, RP11-396M11.1, AXL, PIGUP1, S100Z, SPINK2, RP11-271K11.5, TUBGCP4, RAB12, RP11-188I24.1, CTC-273B12.7, CTD-2275D10.2, RD3, GNGT1, NECAP1P2, PPIAP13, RP11-217O12.1, RP11-330L19.1, RP11-556O9.4, MTCO3P13, RNF168, MTND2P8, RP11-2H8.4, RP13-228J13.5, DLX6,
RP5-1009N12.1, HAUS6P1, RPL3P8, ELAPOR1, RP11-627K11.1, SMPD4P1, CTB-85P21.1, RP11-90H3.1, RP1-228H13.1, RP11-813P10.2, RBFOX3, RP11-569G9.7, MTHFD2P1, RP11-972K6.1, NDUFAF4P4, RP11-290L7.5, RP11-165H4.2, B3GAT2, OSTCP5, HSP90AB4P, TTC17, USP41P, RPL15P3, SMAP1, CTC-512J14.5,
EEF1B2P5, RPL18AP8, STAC, ENPP1, RPL21P2, CTD-2576D5.3, KRT8P50, AC010677.5, NDUFAF4P1, SACK1C, RP4-612C19.1, ZC2HC1C, FNTAP2, AC107983.4, MTND5P2, RPS15AP6, ACTG1P16, ECEL1P1, ZNF209P, TAF13P2, RP11-76H14.2, TMEM106B, AE000658.25, KRTAP4-8, ERHP1,
NCAPGP2, RP11-57C19.2, MTND5P13, TIMM50, AC013262.1, RP4-728D4.3, RPL5P14, AC073610.5, NRBF2P1, BIN2P1, AL358852.1, WI2-89927D4.1, RPL21P71, RP11-336N8.3, EXPH5, RPL34P33, OR8B7P, RP3-406A7.5, MED15P6, DUXB, RPL15P1, SLC3A1, RP11-108O10.8, RP11-274J2.1, MTND4P14,
RP11-190C22.1, RP11-793K1.1, NRBF2P3, TTC28, RP11-44M6.3, TRGV9, TBR1, TMEM14DP, LCE3D, RP11-317B3.2, RP13-347D8.7, DDX6P2, RPS12P20, RP11-277I20.2, HNRNPH3P1, RPS26P28, COMMD4, SLC24A2, AC006033.22, XXYAC-YM21GA2.1, TRAPPC2P5, TADA1, RNF19BPX, NF1P5, H1-8,
FRG2GP, AC009945.4, RPL7P49, RP11-204E4.4, RP11-266L9.4, RP3-522J7.5, CSPG4P3Y, MTCO2P31, RTKN2, WBP1LP1, CSPG4P4Y, ARHGAP15, UBQLN4P2, RP11-613C6.4, CD200R1, OVOL3, SF3A3P2, ZNF847P, TMOD4, DUX4L18, ZNF81, TEX55, BTF3L4P4, IFNL1, AC005758.1

Transcription factor: NEUROD2 (neuronal differentiation 2)
